Suicide behaviors
Homo sapiens, Human Phenotype Ontology gene annotations

Suicide attempts or preparations

Identifier: HP:5200330
Synonyms: Sucidality; Suicidal actions
Parent terms: is a Self-injurious behavior

Genes with this phenotype in their diseases (2):
- ADA2 (adenosine deaminase 2): Sneddon syndrome (ORPHA:820, occasional)
- RAB32 (RAB32, member RAS oncogene family): Parkinson disease 26, autosomal dominant, susceptibility to (OMIM:620923, 1/1)
